Set: ZBTB7A (human)
Organism: Homo sapiens
Source: Enrichr library TRANSFAC and JASPAR PWMs
Set type: genes with a predicted binding motif of a transcription factor near the promoter
Resource: http://jaspar.genereg.net/html/DOWNLOAD/

Genes (1373):
SEPTIN5, SEPTIN8, AANAT, ABCA3, ABCD1, ABCG4, ABCG8, ABHD14B, ABHD15, ABHD18, ABL1, ABO, ABR, ABTB1, ACAA1, ACAA2, ACACA, ACAP3, ACBD4, ACER2, ACHE, ACTR6, ACVR1B, ADA, ADAM12,
ADAMTS2, ADAMTSL2, ADAP1, ADARB1, ADCK2, ADCY9, ADD1, ADGRG2, ADM5, ADRA1D, ADRM1, AEBP1, AFDN, AGO4, AGPAT2, AGPAT3, AGRN, AIFM3, AIRE, AKR7A2, ALDH1A3, ALG12, ALKAL2, AMDHD2, AMPD3,
ANKRD11, ANKRD13B, ANKRD18A, ANKRD30A, ANKRD30B, ANKRD35, ANO5, ANPEP, AP5B1, APBB2, APLF, APOBEC3H, APRT, ARF3, ARF5, ARHGAP26, ARHGAP36, ARHGAP8, ARHGDIA, ARHGEF1, ARHGEF11, ARHGEF18, ARHGEF40, ARL2, ARMC6,
ARRB2, ARRDC1-AS1, ART5, ASF1B, ASXL3, ATAD3A, ATF3, ATP2A3, ATP5F1D, ATP5MC2, ATP5ME, ATP5PD, ATP5PF, ATP6V1H, ATPAF2, ATRAID, ATXN7, ATXN7L1, AUTS2, AZIN1, B3GAT1, B4GALNT4, B4GALT1, B4GALT6, BAD,
BAG5, BAIAP2L1, BAIAP3, BARD1, BARX1, BBC3, BCAP31, BCKDK, BCL2, BCL2L11, BCL6B, BEGAIN, BEND3, BFAR, BHLHA15, BICD2, BICDL2, BIN1, BLVRB, BMP2K, BMP4, BMP8A, BNIP3, BOLL, BOP1,
BRCA1, BRD4, BRD9, BRF1, BRI3BP, BRME1, BTG4, C11orf68, C15orf62, C19orf48P, C19orf73, C1orf174, C1QTNF8, C21orf58, C22orf39, C8G, CA7, CABP2, CACFD1, CACHD1, CACNA1B, CACNA1C, CACNA1D, CACNA2D2, CACNB2,
CADM3, CALCB, CALM1, CALML6, CALR, CALR3, CAMTA1, CAPN15, CARD19, CASK, CASKIN1, CASKIN2, CASP3, CAV1, CBFA2T3, CBX2, CBX4, CBY1, CCDC110, CCDC136, CCDC154, CCDC3, CCDC40, CCDC57, CCDC78,
CCDC85C, CCDC92, CCNE1, CCNF, CCNK, CCNT2, CD151, CD47, CD82, CD99, CDC34, CDC40, CDC42EP1, CDK10, CDK6, CDK9, CDKL1, CDKL5, CDKN1A, CDKN1C, CDNF, CDT1, CEBPA, CEBPG, CELSR2,
CELSR3, CEND1, CEP170B, CEP57, CEP95, CERK, CERS2, CFAP184, CFAP20, CFAP20DC, CFB, CHAF1B, CHCT1, CHD6, CHIC2, CHKB, CHMP1A, CHPF, CHPT1, CHST15, CIAO1, CIART, CIB2, CIDEA, CISD1,
CISH, CITED1, CKS1B, CLCN2, CLMB, CLMN, CMIP, CNN1, CNOT12, CNOT6L, CNR1, COL18A1, COL4A1, COL7A1, COMMD3, COMMD3-BMI1, COQ8B, CPNE7, CPNE8, CPSF4, CPT1B, CREBBP, CRELD2, CRIPT, CRLF1,
CROT, CRTC3, CRYZL1, CSAD, CSF2, CT62, CTAG1A, CTAG1B, CTAG2, CTBP1, CTBP2, CTCF, CTCFL, CTDP1, CTNS, CTPS1, CTTN, CTXN1, CUX1, CXCL12, CYFIP1, CYP26A1, DALRD3, DBI, DBN1,
DCAKD, DCTD, DCUN1D2, DDX20, DEF8, DEGS2, DEK, DENND6B, DEPDC5, DGCR2, DGKE, DGKQ, DGLUCY, DIO3, DIRAS1, DISP3, DLX4, DMKN, DMRT3, DNAAF5, DNAAF8, DNAJB1, DNAJB14, DNAJB5, DNAJC30,
DNLZ, DNM1, DOCK6, DPP10, DPY19L3, DPYSL2, DPYSL4, DPYSL5, DRD1, DRG1, DSN1, DTWD1, DTX1, DUSP10, DUSP15, DUSP4, DUSP7, DUSP8, DUX4, DUX4L2, DUX4L3, DUX4L4, DUX4L5, DUX4L6, DUX4L7,
DUX4L8, DVL1, DYNLT1, ECE1, ECSIT, ECT2L, EDARADD, EEF1D, EEF2KMT, EEIG1, EFEMP2, EFNA1, EFNB2, EFS, EGFR, EGR1, EGR2, EIF4E1B, EIF4G1, EIF4G3, EIF5, ELFN2, EMC1, EMD, EMID1,
EML2, EML6, ENOPH1, ENTPD2, ENTPD8, EP300, EPHA10, EPHA4, EPHA5, EPHB4, EPHX3, EPS15L1, EPS8L2, ERN1, ESAM, ETV3, EVI5L, EXOC3-AS1, EXOC6, EYA4, EZH2, EZR, F3, FADS6, FAM120A,
FAM120B, FAM20C, FAM53A, FAM78A, FAM86B1, FANCB, FASN, FBN2, FBN3, FBXL6, FBXO2, FBXO24, FBXO25, FBXO31, FBXW7, FERMT2, FGF8, FGF9, FGFR2, FGFRL1, FIBCD1, FKBP8, FLII, FLNB, FN1,
FNBP1, FNDC3A, FNDC3B, FNDC5, FNIP1, FOS, FOSB, FOXA1, FOXA2, FOXH1, FOXJ1, FOXK1, FOXL2NB, FOXN3, FOXO1, FOXO3, FRAS1, FRMD1, FSD1, FSTL3, FUS, FZD10, FZD8, GAB2, GAD2,
GALNT4, GALNT6, GALNT9, GANC, GAREM2, GART, GATA2, GATA5, GATAD2A, GBX2, GDF7, GDI1, GFI1, GFPT2, GFRA1, GGA1, GJB3, GJB6, GLRX3, GLTP, GLUL, GLYR1, GML, GMPPB, GMPR2,
GNAS, GNPNAT1, GP9, GPC2, GPD2, GPR108, GPR12, GPR173, GPRC5C, GPS1, GPSM1, GRAMD2A, GRIN2C, GRIN2D, GRK5, GRM8, GRTP1, GSX1, GTPBP3, GUCY1A1, H3-3A, HAP1, HBM, HCFC1, HCN2,
HDAC10, HDAC4, HDIP1, HECW2, HERC5, HES2, HES4, HES6, HES7, HEY2, HHEX, HINFP, HIP1, HIPK2, HIVEP1, HIVEP2, HMCES, HMGA1, HMGB2, HMOX2, HMX2, HNRNPA2B1, HNRNPH3, HNRNPL, HOMER3,
HOOK3, HPCAL1, HRAS, HS1BP3, HS3ST2, HS6ST1, HSP90AA1, HSP90AB1, HSPA12A, HTATSF1, HTR6, HTRA1, HTRA3, HUNK, HYAL3, IDH2, IDH3G, IFI27L1, IFT25, IFT38, IGF1R, IGF2, IGF2BP1, IHH, IHO1,
IKZF1, IL17B, IL1RAPL2, IMPDH1, ING5, INHBB, INPP5E, INSM1, INSR, INSYN1, IQGAP2, IRF2BP2, IRF5, IRX2-DT, IRX3, ISG20L2, ISM1, ISM2, ITGA9, ITGB2, IZUMO4, JAG2, JKAMP, JOSD1, JOSD2,
JPH3, JUNB, KANSL1, KAT6B, KATNIP, KBTBD11, KCMF1, KCNA2, KCNC1, KCNG1, KCNJ11, KCNJ4, KCNK2, KCNK9, KCNMA1, KCNQ2, KCNQ3, KCNS3, KCNT1, KCTD11, KDELR1, KDM6A, KEAP1, KHK, KIF13A,
KIF14, KIF1A, KIF1B, KIF21B, KIRREL2, KL, KLC1, KLF10, KLF12, KLF16, KLF2, KLF3, KLF6, KLHL13, KLHL17, KLK15, KMT5B, KNDC1, KRABD3, KRAS, KREMEN1, KRTCAP3, KXD1, L2HGDH, LAMA5,
LAMB1, LANCL3, LBX1, LCN12, LDLRAD4, LEF1, LENG1, LENG9, LETM1, LHX9, LIME1, LINC01565, LINC02875, LINGO1, LITAF, LMCD1, LMX1B, LOC100287428, LOC388630, LOC401052, LOC402778, LPAR1, LPAR5, LRFN4, LRRC14,
LRRC20, LRRC24, LRRC32, LRRC42, LRRC56, LRRC75A, LRTOMT, LSM14B, LYPD6, MACF1, MACO1, MAD2L1BP, MAD2L2, MADCAM1, MAFA, MAFG, MAFK, MAGEA4, MAGED2, MAGI2, MALT1, MAN1A1, MAN1B1, MAN1C1, MANF,
MAP3K10, MAPK1, MAPK7, MAPKAPK3, MATCAP1, MAZ, MBD1, MBD3, MBOAT7, MBTD1, MCM7, MCM9, MCRS1, MCUB, MDK, MED13L, MED26, MEF2D, MEGF8, MEGF9, METRN, MEX3B, MFAP3L, MFSD11, MGAT4A,
MGLL, MGME1, MIB2, MICALL1, MICALL2, MIEF2, MIS12, MKI67, MLPH, MLST8, MMEL1, MMGT1, MMP16, MMP23B, MMP24, MMP25, MNT, MNX1, MOB3A, MOB3C, MOCOS, MORC3, MOSMO, MOSPD2, MOV10L1,
MPC1, MPPED1, MPRIP, MPST, MPV17, MRGBP, MRGPRF, MROH1, MROH5, MROH6, MRPL14, MRPL18, MRPL41, MRPL58, MRPS2, MSH6, MSI1, MSL2, MSL3, MT1E, MTERF3, MTF1, MTFR1L, MUC1, MUM1,
MXD4, MYBPC2, MYH10, MYH9, MYL12B, MYO1C, MYO1F, MYOCD, MYOD1, MYORG, NAA80, NAB1, NABP2, NADK, NAGA, NAIF1, NALF2, NAT14, NBL1, NCAPH2, NCKIPSD, NCOR1, NDRG4, NDST3, NDUFA10,
NDUFA11, NDUFB10, NDUFS8, NECAB2, NECTIN1, NEO1, NEURL1B, NEUROD2, NFATC1, NFIB, NFIC, NFKBIB, NGEF, NHLRC4, NICOL1, NID1, NIF3L1, NINJ1, NIPSNAP2, NKX6-2, NLK, NOC2L, NOC4L, NOG, NOL4,
NOXA1, NPAS3, NPEPL1, NPTX1, NR2E1, NR2F6, NR3C1, NR4A3, NRARP, NRBP2, NRG1, NRG3, NRIP1, NRIP3, NRN1, NRXN2, NSD2, NUBP2, NUDT8, NXPE3, OARD1, OBP2A, OBP2B, OBSCN, ODF2,
ODR4, OLA1, OPRL1, ORAI2, ORAI3, ORC3, OSBPL6, OSGIN2, OVOL1, P2RY2, P4HA2, PABPC1L2B, PACS1, PACS2, PACSIN1, PANK1, PAOX, PAQR4, PARP3, PASK, PAX6, PAXIP1, PBX3, PCBP1, PCDH10,
PCDH11X, PCDHGA11, PCGF3, PCNT, PCSK7, PDE2A, PDE4C, PDE5A, PDE8B, PDGFA, PDGFB, PDGFC, PDIA2, PDIA3, PDK1, PDLIM2, PDXK, PDZD4, PENK, PER3, PEX10, PEX5, PFKFB4, PFKP, PFN2,
PGPEP1L, PHF11, PHF12, PHF2, PHF21A, PHF23, PHKA2, PHLDA1, PHOX2A, PHPT1, PIEZO2, PIGL, PIGQ, PIGZ, PIP4K2A, PIP5KL1, PKN1, PLA2G12A, PLAG1, PLCD1, PLCD3, PLCE1, PLCXD1, PLEKHA2, PLEKHA7,
PLEKHB1, PLEKHG6, PLEKHH3, PLEKHM2, PLPPR3, PLXNA3, PLXNA4, PLXNC1, PLXND1, PMEPA1, PMS2, PNMA5, PNMT, PNPLA7, POC1B, PODN, POFUT1, POLR1G, POLR2L, POMT1, PON3, POU3F1, PPARA, PPARG, PPFIA3,
PPFIBP2, PPIL4, PPM1E, PPP1R12C, PPP1R13L, PPP1R18, PPP1R7, PPP2R5C, PPP4R1, PPP4R3A, PRDM12, PRDX5, PRICKLE4, PRKAA2, PRKACB, PRKCE, PRKCQ, PRMT1, PRPF40B, PRPF6, PSD2, PSD3, PSMA1, PSMA7, PSMB9,
PTBP1, PTCD1, PTCH2, PTCHD1, PTK7, PTMA, PTOV1, PTPA, PTPN3, PTPRA, PTPRCAP, PTPRG, PTPRM, PTPRN2, PTPRS, PUF60, PWWP2B, PXDN, PXMP2, PYCR1, PYCR3, QKI, QSER1, QSOX1, RAB11FIP3,
RAB11FIP4, RAB15, RAB22A, RAB31, RAB6B, RAC3, RAD51, RALB, RANBP1, RAPGEF4, RAPGEF5, RASD2, RASGEF1A, RASGRP2, RASSF1, RASSF10, RASSF3, RASSF7, RASSF8, RAX, RB1, RBM24, RBM26, RBM38, RBM48,
RBMS1, RBPMS, RCOR2, RER1, RERE, REST, RETREG2, RETSAT, RGS12, RHBDD3, RHOD, RIBC2, RICTOR, RIMS2, RIPOR1, RMI2, RMND5B, RND2, RNF121, RNF152, RNF157, RNF166, RNF208, RNF213, RNF41,
RNF6, RNH1, ROMO1, ROPN1L, RPL39L, RPL8, RPP38-DT, RPS12, RPS28, RRAS, RRAS2, RRM2, RRP9, RSPH6A, RSPRY1, RTN4RL1, RUNDC3A, RUNX1, RUNX3, RUSC1, RUSC1-AS1, S1PR3, S1PR5, SAMD11, SAMD14,
SAMD4A, SANBR, SAP130, SARM1, SATB2, SBNO2, SCAF1, SCARA3, SCARF2, SCLY, SCN11A, SCN4B, SCN5A, SCN8A, SCNN1D, SCRT1, SEC61A1, SECTM1, SELENOO, SEMA3F, SEMA4D, SEMA6D, SERP2, SERPINE2, SERPINI1,
SETD1B, SF3A2, SF3B6, SFT2D1, SFXN3, SGMS1, SH3BP2, SH3RF1, SHANK1, SHPK, SHROOM2, SIK1, SIM1, SIM2, SIRT3, SIVA1, SIX2, SKI, SLBP, SLC10A3, SLC12A2, SLC16A3, SLC16A6, SLC19A1, SLC25A10,
SLC25A39, SLC25A6, SLC26A6, SLC27A1, SLC27A5, SLC29A2, SLC2A4RG, SLC30A8, SLC35A4, SLC35D3, SLC38A10, SLC39A13, SLC39A3, SLC41A1, SLC43A1, SLC4A11, SLC4A3, SLC5A5, SLC6A5, SLC6A8, SLC75A1, SLC7A1, SLC7A10, SLC9D1, SLCO3A1,
SLCO4A1, SLFN13, SLIT2, SMAD1, SMAD2, SMAD3, SMAD7, SMAD9, SMARCA4, SMARCC2, SMARCD3, SMC4, SMCHD1, SMG6, SMG7, SMIM24, SMIM7, SMURF1, SMURF2, SNAP47, SNN, SNRNP35, SNRPC, SNRPD3, SNX11,
SNX5, SOBP, SOHLH1, SON, SORCS1, SOX11, SOX18, SOX8, SPEN, SPHK1, SPOP, SPSB3, SPTBN4, SRC, SRCIN1, SRGAP1, SRPK2, SRR, SS18L1, SSBP4, SSTR5, ST20, ST20-MTHFS, ST6GAL2, ST8SIA4,
STAG3, STARD5, STAT5A, STIM1, STK24, STK26, STKLD1, STRBP, STX16, STX1A, STXBP6, SUGP1, SUMO3, SURF2, SURF4, SV2C, SVIL, SYCP2, SYDE2, SYMPK, SYNDIG1L, SYNE4, SYT15, SYT8, TAB2,
TACC3, TADA2A, TAF1B, TAFA5, TAFAZZIN, TAOK1, TBC1D25, TBC1D5, TBCD, TBL1XR1, TBX1, TBX2, TBXAS1, TCERG1L, TCF3, TCF7, TCTA, TEAD3, TEDC1, TENT4A, TFAP2C, TFDP2, TFEB, TGFB1I1, THAP4,
THEM6, THOC2, THOC7, THSD1, TLCD1, TLCD4, TLCD4-RWDD3, TLE1, TLE2, TLE3, TLE6, TLR2, TM6SF2, TMEFF2, TMEM134, TMEM147, TMEM163, TMEM176B, TMEM179, TMEM190, TMEM198, TMEM200B, TMEM38A, TMEM52, TMEM63B,
TMEM74B, TMEM80, TMEM86B, TMIGD2, TMPRSS2, TMTC1, TNFAIP3, TNFRSF10B, TNFRSF11A, TNFRSF6B, TNK2, TNRC18, TOX2, TP53I13, TP73, TPPP, TRABD, TRADD, TRAF2, TRAK2, TRAPPC10, TRAPPC5, TREX1, TRIM67, TRIM8,
TRIOBP, TRMT112, TSEN34, TSEN54, TSGA10, TSHZ3, TSPAN4, TSPY1, TSPY3, TSR1, TSSK3, TST, TTC21A, TUBA4A, TUBB6, TXNDC16, TYMP, UAP1L1, UBA52, UBTF, UCKL1, UCN, UGCG, UMODL1, UNC93B1,
UNG, UNKL, UPF3B, USF2, USP6NL, UVSSA, VANGL1, VAV2, VAV3, VAX1, VAX2, VDAC1, VEGFB, VENTX, VIPR1, VMAC, VPS9D1, VSTM2L, VTN, VWA1, WDR26, WDR38, WDR5B, WDR81, WNK1,
WNT3A, WNT6, WRAP73, WWC2, WWC3, XKR4, XRCC3, YBX2, YPEL1, YTHDF1, ZBED1, ZBTB1, ZBTB25, ZBTB26, ZBTB42, ZBTB7A, ZC3H12C, ZDHHC17, ZDHHC8, ZEB1, ZFAND2A, ZFAND6, ZFP41, ZFPM2, ZFTA,
ZFTRAF1, ZFYVE28, ZHX2, ZKSCAN2, ZKSCAN5, ZMYND19, ZNF10, ZNF141, ZNF169, ZNF189, ZNF205, ZNF213, ZNF232, ZNF276, ZNF319, ZNF420, ZNF438, ZNF449, ZNF468, ZNF496, ZNF516, ZNF526, ZNF544, ZNF563, ZNF576,
ZNF592, ZNF628, ZNF644, ZNF655, ZNF667, ZNF696, ZNF701, ZNF703, ZNF74, ZNF746, ZNF761, ZNF765, ZNF77, ZNF783, ZNF786, ZNF80, ZNF83, ZNF837, ZNF845, ZNF853, ZNRF3, ZSCAN1, ZSWIM5
